microRNA set: Lamp2
Species: Mus musculus
Database: miEAA, miRTarBase mature

microRNAs (2):
- mmu-miR-145a-5p
- mmu-miR-448-5p
